HOXD9 (homeobox D9)
Homo sapiens, TransmiR v3, literature

Repressed microRNAs (1):
- hsa-mir-451a: 8505c, Luciferase reporter assay; PMID 37974228
